abscisic acid-activated signaling pathway involved in stomatal movement
Arabidopsis thaliana, Gene Ontology annotations

Any abscisic acid mediated signaling pathway that is involved in stomatal movement.

Identifier: GO:1901527
Synonyms: abscisic acid mediated signalling involved in stomatal movement
Parent terms: is a abscisic acid-activated signaling pathway; part of stomatal movement
Aspect: biological process
Evidence codes: IDA direct assay

Genes annotated directly (2):
- ABH1 (ARM repeat superfamily protein): involved in, IDA PMID:11525733
- CBP20 (CAP-binding protein 20): involved in, IDA PMID:11525733

Complexes and other annotated entities (1):
- Nuclear cap-binding complex: involved in, IDA PMID:11525733
